Gene set: abnormal thoracic cage morphology
Species: Mus musculus (genes given as human orthologs)
Database: Harmonizome dataset MPO Gene-Phenotype Associations
Description: any structural anomaly of the bony and cartilaginous structure enclosing the thoracic cavity, consisting of the thoracic vertebrae, ribs, costal cartilages, and sternum (Mammalian Phenotype Ontology, MP_0004624)
Link: http://www.informatics.jax.org/searches/Phat.cgi?id=MP:0004624
Set type: phenotype
Association: gene-phenotype associations from phenotyping studies of knockout mice
Measurement: association by various assays depending on phenotype

Genes (278):
ACAN, ACVR2B, ADAMTS2, ALKBH1, AMER1, ANO6, ARID5B, ARL4D, ARSB, ASXL2, AXIN1, BLZF1, BMAL1, BMP4, BMP5, BMP6, BMP7, BMPER, BMPR1B, BMPR2, BPNT2, BRCA2, BTG2, CACNA1S, CBFB,
CBX2, CCN2, CDKN1C, CDX1, CDX2, CDX4, CHRD, CHST11, CHSY1, CHUK, COL11A1, COL1A1, COL27A1, COL2A1, COMMD3-BMI1, CPAP, CPLANE1, CREB3L1, CREBBP, CSRNP1, CYP26A1, DCHS1, DEAF1, DERL2, DLK1,
DLL3, DLX5, DMRT2, DNM3OS, DNMT3B, DPPA4, DSCC1, DVL2, DVL3, DYM, E2F6, EFEMP1, EFNB1, EN1, EVC, EVC2, EYA1, FAT4, FBN1, FGF18, FGF23, FGF9, FGFR1, FGFR2, FGFR3,
FGFRL1, FKBP8, FLNA, FLNB, FOXC1, FOXC2, FRAS1, FSHR, FST, FSTL1, FUZ, GDF11, GJA1, GLCE, GLG1, GLI2, GLI3, GNAI3, GPC3, GRHL2, GSC, GSK3B, HDAC4, HELLS, HES7,
HOXA10, HOXA11, HOXA4, HOXA5, HOXA6, HOXA9, HOXB2, HOXB4, HOXB5, HOXB6, HOXB7, HOXB8, HOXB9, HOXC10, HOXC4, HOXC6, HOXC8, HOXC9, HOXD3, HOXD4, HOXD8, HS2ST1, HSPG2, IDUA, IFT25,
IFT27, IFT80, IGF2, IGF2R, IHH, INPP5E, IRF6, ITPK1, JARID2, KAT2A, KAT6A, KDM7A, KIF7, KMT2A, KY, LASP1, LBR, LFNG, LMNA, LMNB1, LMO4, LRP6, LTBP3, MAP3K4, MBTD1,
MDFI, MED31, MEF2C, MEGF8, MEOX1, MESP2, MKS1, MLLT3, MSGN1, MTF2, MYF5, MYF6, MYOG, MYSM1, NABP2, NACC1, NDC1, NDRG2, NKX3-2, NOG, NPR2, NPR3, NRARP, NSD2, NXN,
OAS1, OSTM1, PAX1, PAX3, PCGF2, PCSK5, PDGFRA, PDS5A, PDS5B, PGAP1, PHC1, PHC2, PHEX, PHF14, PHOSPHO1, PITX2, PKDCC, PNN, POFUT1, POSTN, PPP5C, PRRX1, PSEN1, PSIP1, PTCH1,
PTHLH, PTK7, RAI1, RARA, RARG, RETREG3, RING1, RIPPLY2, RNF2, ROR2, RPL38, RPS7, RUNX2, RYR1, SAFB, SC5D, SCHIP1, SCMH1, SEMA3A, SF3B1, SGPL1, SH3PXD2B, SHH, SIK3, SIX1,
SLC25A30, SMAD3, SMARCAD1, SMPD3, SOX11, SOX5, SOX6, SOX9, SP3, SP7, SPNS2, SSBP3, SULF1, SULF2, SUMF1, SUZ12, TAB1, TAPT1, TASP1, TBX15, TBX18, TBX6, TBXT, TCF15, TERT,
TFAP2A, TGFB2, TGFBR3, TIPARP, TMEM107, TRAF4, TRIP11, TRPS1, TSHZ1, TTC21B, TULP3, TWIST1, TWSG1, UNCX, VANGL2, WDR19, WDR35, WFIKKN1, WNT3A, WNT5A, WNT7A, XYLT1, ZBTB16, ZC3HC1, ZEB1,
ZFAND5, ZIC3, ZMPSTE24
